CCT4
Saccharomyces cerevisiae, YeastEnrichr library PPI Hubs BioGRID 2018

Set type: interaction partners of the named gene

Genes (64):
ACT1, AHA1, BFR1, BRE5, BUL2, CCT2, CCT3, CCT6, CCT7, CDC20, CDC55, CDH1, CMK1, CMK2, CMR1, COQ8, CSE4, DBP8, DED81, DEF1, DHH1, ESA1, ESP1, GCN3, GIS2,
GPG1, HSP104, HSP82, LSP1, MAE1, MRP8, NAB2, NMI, PHO4, PIL1, PLP2, PTK2, RPD3, RPN10, RPN11, RPT1, RPT5, RRP1, RVB1, RVB2, SAM50, SBP1, SDA1, SET1, SIN3,
SIT4, SLC1, SPB4, SPT10, SPT21, SRO9, SSB2, TAF5, TMA46, TOM1, UBC, UBP3, VAM6, VID24
